Organism: Homo sapiens
Source: Rat Genome Database disease ontology annotations
Evidence codes: IAGP association of genotype and phenotype

Genes annotated directly (1):
- GNAS (GNAS complex locus): IAGP from ClinVar; IAGP from OMIM; IAGP from ClinVar PMID:10980525; 4 more

Disease: pseudohypoparathyroidism type 1C
A pseudohypoparathyroidism that has material basis in a heterozygous mutation on the maternal allele of the GNAS gene on chromosome 20q13.
Identifier: DOID:0051013
Synonyms: PHP1C; PHP IC; Pseudohypoparathyroidism Type IC
Parent terms: is a pseudohypoparathyroidism
